Organism: Mus musculus
Source: Enrichr library KOMP2 Mouse Phenotypes 2022
Set type: genes associated with a phenotype
Resource: https://www.mousephenotype.org/

Genes (136):
Proser2, Fut1, Rnd2, Cacna2d2, Ino80, Sox14, Emd, Kif16b, Cd27, Mogat2, Cav3, Klrb1, Pdgfrb, Nuggc, Irx6, Krt32, Cluh, Coa6, Spred1, Tyk2, Fam53a, Gpbp1, Lsm8, Bnc1, Dpy19l1,
Txndc5, Naa10, Lnpep, Micu3, Prss55, Rpl12, Snd1, Krt26, Phactr1, Tmem86a, Krt28, Spx, Dennd5b, Agpat5, Krt35, Fgf20, Btbd7, Lhx5, Ube3a, Cactin, Rpe, Col9a3, Nhlh2, Slc2a5, Larp6,
Timm13, Oscp1, Magt1, Ergic2, Psen2, Cpeb4, Tmem175, Trim13, Strip2, Kcnn4, Atp6v0d1, Wrnip1, Foxr1, Pfkm, Ubd, Abce1, Brwd1, Ubl4b, Ube2n, Tmem209, Ubtf, Phrf1, Amelx, Tmem248, Slc10a1,
Nucb1, Fcgbp, Mtmr11, Tspan15, Slc29a3, Dym, Kbtbd11, Fgd3, Slc25a18, Pdgfc, Lhfpl1, Atp2c2, Jade2, Gp2, Krt27, Dnah2, Abi2, Dync1li1, Prdm8, Ulk3, Knstrn, Ecscr, Crx, Ik, Entr1,
Hsd17b4, Pttg1, Nobox, Gja10, Erlin1, Tmem74, Me2, Ranbp17, Nwd2, Top2a, Meis3, Ppfibp2, Prss48, Pstpip2, Stoml1, Pebp1, Klk11, Gpr155, Dpf2, Mmp2, Rsbn1, Tmem8b, Fer, Pdcd6ip, Setd3,
Btbd8, Msto1, Pacs1, Mmp20, Sack1h, Larp1, Brd9, Kiss1r, Bmpr1b, Shisa6, Psma8

Gene list: Abnormal Seminal Vesicle Morphology (MP:0002059)
